Organism: Homo sapiens
Source: DrugCentral

Targets (8):
- CMPK1 (cytidine/uridine monophosphate kinase 1): kinase
- DCK (deoxycytidine kinase): kinase
- POLA1 (DNA polymerase alpha 1, catalytic subunit): inhibitor; mechanism of action; enzyme
- POLD1 (DNA polymerase delta 1, catalytic subunit): inhibitor; mechanism of action; enzyme
- POLE (DNA polymerase epsilon, catalytic subunit): inhibitor; mechanism of action; enzyme
- RRM1 (ribonucleotide reductase catalytic subunit M1): inhibitor; mechanism of action; enzyme
- RRM2 (ribonucleotide reductase regulatory subunit M2): inhibitor; mechanism of action; enzyme
- TYMS (thymidylate synthetase): enzyme

Compound: gemcitabine
